# positive regulation of synaptic transmission, GABAergic

Organism: Bos taurus
Source: Gene Ontology annotations
Aspect: biological process
Evidence codes: IBA biological aspect of ancestor; IEA electronic annotation

Any process that activates, maintains or increases the frequency, rate or extent of GABAergic synaptic transmission, the process of communication from a neuron to another neuron across a synapse using the neurotransmitter gamma-aminobutyric acid (GABA).

Genes annotated directly (2):
- NPS (neuropeptide S): involved in, IBA
- NALCN (sodium leak channel, non-selective): involved in, IBA

Genes annotated directly: involved in, IEA (4):
NLGN2 ZDHHC12 KIF5B CRHR1

Identifier: GO:0032230
Synonyms: up regulation of synaptic transmission, GABAergic; up-regulation of synaptic transmission, GABAergic; upregulation of synaptic transmission, GABAergic
Parent terms: is a regulation of synaptic transmission, GABAergic; is a positive regulation of synaptic transmission
Regulates: positively regulates synaptic transmission, GABAergic
